Organism: Homo sapiens
Source: Enrichr library Chromosome Location hg19
Set type: genes lying in a chromosome band
Resource: http://hgdownload.cse.ucsc.edu/downloads.html

Genes (31):
- LOC100008587
- LOC100008588
- LOC100008589
- LOC100507412 (uncharacterized LOC100507412)
- LOC100861532
- LOC109864275
- LOC109864276
- LOC109864277
- LOC109864278
- LOC109864279
- LOC109864280
- LOC109864281
- LOC109864282
- LOC109910379
- LOC109910380
- LOC109910381
- LOC109910382
- LOC109910383
- LOC109910384
- MIR6724-1 (microRNA 6724-1)
- MIR6724-2 (microRNA 6724-2)
- MIR6724-3 (microRNA 6724-3)
- MIR6724-4 (microRNA 6724-4)
- RNA18S4 (RNA, 18S ribosomal 4)
- RNA18S5 (RNA, 18S ribosomal 5)
- RNA28S4 (RNA, 28S ribosomal 4)
- RNA28S5 (RNA, 28S ribosomal 5)
- RNA45S4 (RNA, 45S pre-ribosomal 4)
- RNA45S5 (RNA, 45S pre-ribosomal 5)
- RNA5-8S4 (RNA, 5.8S ribosomal 4)
- RNA5-8S5 (RNA, 5.8S ribosomal 5)

Set: chrUn gl000220
